dethiobiotin synthase activity
Aspergillus nidulans FGSC A4, Gene Ontology annotations

Catalysis of the reaction: 7,8-diaminononanoate + ATP + CO2 = ADP + dethiobiotin + 4 H+ + phosphate.

Identifier: GO:0004141
Parent terms: is a cyclo-ligase activity
Aspect: molecular function
Evidence codes: IBA biological aspect of ancestor; IEA electronic annotation

Genes annotated directly (1):
- bioDA (adenosylmethionine-8-amino-7-oxononanoate aminotransferase): enables, IBA; IEA
